Pcv7 neuroblast
Drosophila melanogaster, Alliance of Genome Resources curated wild-type expression

Neuroblast 7 of the ventral central protocerebrum.

Identifier: FBbt:00006004
Parent terms: is a ventral central protocerebral neuroblast

Genes expressed here (2):
- dpn (deadpan): (embryonic stage 8, immunohistochemistry) PMID:12835378
- tll (tailless): (embryonic stage 11, in situ reporter) PMID:12835380; (embryonic stage 10, in situ reporter) PMID:12835380; 1 more
